Organism: Homo sapiens
Source: miEAA, GO Annotations indirect mature

microRNAs (38):
- hsa-miR-615-5p
- hsa-miR-1-3p
- hsa-miR-7853-5p
- hsa-miR-365b-5p
- hsa-miR-335-5p
- hsa-miR-324-5p
- hsa-miR-7704
- hsa-miR-1288-3p
- hsa-miR-8052
- hsa-miR-125b-5p
- hsa-let-7f-1-3p
- hsa-miR-4758-3p
- hsa-miR-365a-5p
- hsa-miR-6890-5p
- hsa-miR-5699-5p
- hsa-miR-98-3p
- hsa-miR-7-2-3p
- hsa-miR-6793-3p
- hsa-miR-155-5p
- hsa-miR-4666a-3p
- hsa-miR-8064
- hsa-miR-3199
- hsa-miR-3189-5p
- hsa-miR-324-3p
- hsa-miR-16-5p
- hsa-let-7b-3p
- hsa-miR-1277-5p
- hsa-miR-23b-3p
- hsa-miR-7-1-3p
- hsa-miR-5002-3p
- hsa-let-7a-3p
- hsa-miR-381-3p
- hsa-miR-300
- hsa-miR-5694
- hsa-miR-26b-5p
- hsa-miR-1913
- hsa-miR-3924
- hsa-miR-105-5p

microRNA set: urate transport (GO:0015747)
